# normal endosome to Golgi transport

Organism: Schizosaccharomyces pombe
Source: PomBase single-locus phenotype annotations

A cellular process phenotype observed in the vegetative growth phase of the life cycle in which the transport of proteins or other substances from the endosome to the Golgi is normal (i.e. indistinguishable from wild type).

Genes whose perturbation gives this phenotype (1):
- vps901 (guanine nucleotide exchange factor Vps901): vps901delta (deletion, microscopy) PMID:22484924

Identifier: FYPO:0005493
Synonyms: normal endosome to Golgi transport during vegetative growth; normal retrograde transport, endosome to Golgi
Parent terms: is a normal transport
